# Human adenovirus 61 L5 Fiber

Organism: Homo sapiens
Source: Enrichr library Virus-Host PPI P-HIPSTer 2020
Set type: human proteins that interact, or are predicted to interact, with a virus or viral protein
Resource: http://phipster.org/

Genes (20):
- HEPACAM (hepatic and glial cell adhesion molecule)
- NECTIN1 (nectin cell adhesion molecule 1)
- CXADR (CXADR cell adhesion molecule)
- ICOSLG (inducible T cell costimulator ligand)
- BTNL8 (butyrophilin like 8)
- HAPLN4 (hyaluronan and proteoglycan link protein 4)
- BTNL10P (butyrophilin like 10, pseudogene)
- HAVCR2 (hepatitis A virus cellular receptor 2)
- NECTIN3 (nectin cell adhesion molecule 3)
- CLMP (CXADR like cell adhesion molecule)
- VSIG8 (V-set and immunoglobulin domain containing 8)
- ERMAP (erythroblast membrane associated protein (Scianna blood group))
- BTNL2 (butyrophilin like 2)
- VTCN1 (V-set domain containing T cell activation inhibitor 1)
- BCAN (brevican)
- NECTIN4 (nectin cell adhesion molecule 4)
- VSIG4 (V-set and immunoglobulin domain containing 4)
- TIGIT (T cell immunoreceptor with Ig and ITIM domains)
- BTNL9 (butyrophilin like 9)
- CD274 (CD274 molecule)
